Cutaneous T-cell lymphoma
Homo sapiens, Enrichr library Rare Diseases GeneRIF ARCHS4 Predictions

Set type: genes associated with a disease
Resource: https://www.ncbi.nlm.nih.gov/gene/about-generif

Genes (200):
RAC2, PILRA, ITGAL, TNFAIP8, TCIRG1, SLAMF1, ISG20, SH3BP1, NLRC5, IL10RA, TGFB1, NADK, RELB, PPP1R18, RASGRP2, SHKBP1, HLA-E, PSD4, GRK6, CCDC88B, PARVG, CD37, AOAH, TMC6, LCP2,
TLR2, TNFRSF14, LILRB3, GPR132, FMNL1, SMAP2, CYTIP, TAGAP, RHOG, PRKCH, MOB3A, MYO9B, GBP2, ITGAX, IKZF1, RASAL3, SIPA1, NBEAL2, TEP1, ARAP1, THEMIS2, ARHGEF1, SPI1, MGAT1, RNF213,
ADORA2A, MYO1G, CD4, HLA-C, STK10, CORO1A, LYN, RUNX3, PRKCD, MYO1F, ARHGAP25, LSP1, ADGRE2, MAN2B1, EFHD2, RAPGEF1, RIN3, HCK, PLCB2, DOCK2, DOCK8, PARP10, HLA-B, PARP14, LRCH4,
ICAM3, TYK2, TAP1, RPS6KA1, CYTH1, SASH3, LCP1, NCF2, CSK, PIK3R5, BTN3A1, ADGRE5, ELL, HELZ2, OAS2, ADCY7, AKNA, MAPKAPK2, CARMIL2, HLA-A, CD53, PTPRC, LGALS9, OGFR, SBNO2,
DENND1C, GPSM3, NCF1C, TNFRSF1B, NOD2, TRIM25, PACS1, GMIP, TRAF1, SECTM1, VSIR, OSCAR, IRF9, ARHGAP9, PSTPIP1, TNFAIP2, APOBR, WIPF1, GAK, TBC1D10C, GRK2, STAT6, DEF6, CD48, BTG1,
PTK2B, JAK3, ZNFX1, CYTH4, APBB1IP, IRF1, PIK3CD, KIAA0040, NCF1B, IL6R, STAT5B, ZC3H12A, ZDHHC18, ARHGAP45, BTN3A3, SELPLG, EHD1, MX2, SP110, ARHGAP4, ARRB2, LITAF, WAS, STK4, MLLT6,
BCL3, CD3E, STX11, CARD11, FBRS, VASP, NCF1, NFKB1, HCLS1, IRF5, IL4R, TMC8, CDC42SE1, IL17RA, RASSF5, DHX58, CRTC2, FGR, PTPN6, IL16, GNAI2, CORO7, ETS1, ARHGAP30, ELF4,
NFKB2, FGD3, NCKAP1L, ARHGAP27, LAPTM5, TRIM22, EML3, TFEB, EVI2B, LILRB2, TLN1, PPM1M, FNBP1, ADAM8, TLR8, ARID5A, STXBP2, KLF13, VAV1, EHBP1L1, SUN2, CTSS, CSF2RB, RNF19B, TNIP1
